# ICD10:Q878

Organism: Homo sapiens
Source: DISEASES (Jensen lab), knowledge channel; confidence from 1 to 5

Genes annotated directly: confidence 4, UniProtKB-KW (4):
ACSL4 AMMECR1 KCNE5 MYH9

Genes annotated directly: confidence 5, MedlinePlus (10):
PEX1, PEX11B, PEX13, PEX14, PEX16, PEX19, PEX26, PEX3, PEX5, PEX6

Genes annotated directly: confidence 5, MedlinePlus | confidence 4, UniProtKB-KW (6):
- PEX12 (peroxisomal biogenesis factor 12)
- PEX2 (peroxisomal biogenesis factor 2)
- COL4A4 (collagen type IV alpha 4 chain)
- COL4A3 (collagen type IV alpha 3 chain)
- COL4A5 (collagen type IV alpha 5 chain)
- PEX10 (peroxisomal biogenesis factor 10)
